Organism: Homo sapiens
Source: ChEA3 tissue library, fibroblast
Content: genes co-expressed with the factor in samples of this tissue

Co-expressed genes (300):
AC073055.2, CACNG2, RPGRIP1, CHST5, WNT3, PAK3, AHDC1, RP11-43P5.1, PAX5, GPR85, FGF8, RNASEH2B, ERCC4, RP11-473P24.2, NEUROD1, RP11-93O17.2, FGF18, CD47, RP11-113I24.1, PDGFA, SRCIN1, PTGIR, MYOG, SPATA31D5P, DCUN1D3,
SYT14, MARVELD2, BCDIN3D, TIAL1, RAD54L2, KIAA1210, ZNF100, CT476828.20, USP17L7, KLF2P4, MYO9A, NWD2, SENP2, ELAVL3, C3P1, OR6C2, TTC7B, NLGN3, OR5H1, AC009299.4, CT476828.21, CT476828.5, PPM1N, TNFRSF13C, ECM1P1,
GRM3, EFR3B, CNKSR2, GRIN2B, CTD-2369P2.10, ADH6, RP5-994D16.11, LRRC37A, HMGN1P14, CTSLP2, FMR1, RP11-354K4.1, SLC6A5, ZNF652, USP49, FOXD4L5, KCNJ1, GRIN2A, TIMM50, PRLHR, TRPM4, AL513523.1, AL513523.2, RAD51C, PGBD4,
SULT1A1, CDKAL1, CICP11, ZNF578, MTND4P31, CDC27P1, HAUS5, ATP7A, APOA5, DUX4L26, PCDH9, TOX4, OR4E1, PCDH17, DUX4L19, MON1B, GPR6, MIA2, ACTG1P22, OR5BR1P, RP11-54P19.1, RP11-321E2.2, MTND1P5, ROCK1P1, MTHFD2P1,
PPP4R3C, RBMXL3, TLX1, DRD5P2, REXO1L5P, ANKS1B, DNAI2, CTC-429C10.7, OR8G2P, C16orf54, AC068279.3, C10orf67, SSX6P, PDYN, CCR4, CICP20, LOXHD1, SLC9B1P2, UBTFL9, RP11-261B23.2, ABC7-42418200C9.1, MAP3K19, CELF4, LRIT1, TRIM41,
RALYL, OR10J5, RESP18, MTND4P23, ZNF333, CENPIP1, SLC6A7, SCUBE1, FAM110B, SDC3, CES3, CRISP1, DEFB132, GRK1, SPATA31E2P, FBXL17, USP17L11, VAMP2, PCDHB1, CNR2, NBPF4, UMOD, DSPP, SLC66A2P1, SLC17A3,
ZNF70, SLC22A8, OR6P1, OSBPL9P4, OR5B19P, LIPF, LPA, TRBV7-8, CYP2C19, RP11-795A2.2, CYCSP35, GPR35, GPATCH2, ZNF804B, TEKT1, TCP10L2, TLR12P, OR2Z1, KRTAP6-3, AC068042.1, FAM90A12, APOC2, OR51S1, NLRP6, MUC2,
ABC9-43961700F1.1, CST9, FAM47B, APOBEC1, ITIH6, MARVELD3, PPP1R26P4, MROH4P, AC079355.1, OR4P1P, RP11-49K24.9, KCNJ3, SLC22A24, AC004899.3, OR51B8P, RP11-87O11.1, NMD3, CXCR2P1, DAW1, CADM2, AGGF1P7, STRIP2, FAM90A24, PTCD2P2, RPSAP34,
RP11-404F10.6, OR2Y1, MIOXP1, TGM7, ZNF268, ITGAX, LACTBL1, TRIM53AP, BPIFB6, TRBV21-1, MTND1P31, NLRP2B, RP11-308D16.2, OR5AK2, NLRP13, SNX33P1, AF146191.8, AC000362.1, MPZL3, HAGH, FADS3, ASAP1, TRPC2, CCDC187, ZNF971P,
NHLRC2, REXO1L1P, DPP6, PCNX2, ISX, ARID3A, REXO1L3P, DNASE1, CASR, MTCO1P1, LANCL3, REXO1L12P, RP11-535N6.2, GOLGA8CP, LLNLF-187D8.1, IGFL1P2, CTNNA3, RP11-314A15.3, MS4A13, H2BC26, OR1G1, SLITRK4, ZNF299P, RP11-321E2.8, KRTAP9-12P,
MC3R, BNIP5, DENND4A, RP11-111A24.2, GSG1L2, CTC-344H19.6, TRIM72, VN1R36P, PDE11A, MAGEB4, RP11-81M19.1, LTB4R, OR5BL1P, NXF4, SHOX, C11orf42, CPNE6, ZSWIM1, SUPT20HL2, KCNA6, TMIGD1, DUX4L17, LHFPL7, ZDHHC15, CNTN2,
OR5M8, RP11-542E6.3, RPL12P45, OR4K1, ABCC8, KAT8, OR4A4P, BMP6P1, FABP5P14, SLC16A1P1, CFAP47, ZNF541, OR10D5P, GPR42, LCN6, USF1, THRB, OR5K3, FBXO48, OR10J9P, CSMD1, AQP12B, USP17L6P, CT47A12, RP11-334E6.2

Transcription factor: RUNX3 (RUNX family transcription factor 3)
